# carbohydrate catabolic process

Organism: Xenopus tropicalis
Source: Gene Ontology annotations
Aspect: biological process
Evidence codes: IBA biological aspect of ancestor; IEA electronic annotation

The chemical reactions and pathways resulting in the breakdown of carbohydrates, any of a group of organic compounds based of the general formula Cx(H2O)y.

Genes annotated directly (1):
- enosf1 (enolase superfamily member 1): acts upstream of or within, IEA | involved in, IBA

Genes annotated directly: acts upstream of or within, IEA (4):
ctbs gba3 lctl LOC100494478

Further genes annotated to more specific terms (60):
LOC100493823, rb1cc1, lct, glb1, gk, hk3, pfkp, pklr, neu3.2, treh, lct.2, agl, pgk1, gapdh, aldob, gaa, bpgm, pygl, pgam1, wipi2, rbks, gpi, neu3.3, pkm, galm,
pygb, glb1l, stbd1, LOC100492955, sord, hk1, wdr45, eno1, atg3, eno3, neu4, gale, hkdc1l, neu1, glb1l2, atg12, LOC100485534, neu3, galk1, wipi1, dhdhl, hkdc1, pygm, aldoc, gck,
atg2b, eno4, pfkm, gk5, wdr45b, aldoa, atg2a, man2c1, tpi1, pgam2

Identifier: GO:0016052
Synonyms: carbohydrate breakdown; carbohydrate catabolism; carbohydrate degradation; catabolic carbohydrate metabolic process; catabolic carbohydrate metabolism
Parent terms: is a carbohydrate metabolic process; is a catabolic process
Child terms with annotated genes: polysaccharide catabolic process (16); glycolytic process (24); oligosaccharide catabolic process (11); alditol catabolic process (4); monosaccharide catabolic process (12)
